# ZNF146 (zinc finger protein 146)

Organism: Homo sapiens
Source: ChEA3 tissue library, heart
Content: genes co-expressed with the factor in samples of this tissue

Co-expressed genes (300):
WDR75, PMS1, SMARCAD1, PRPF39, THAP12, LARS1, DHX40, ZW10, NUDT21, SF3B1, THOC1, U2SURP, PPP4R3A, ZFP62, PPWD1, TPP2, MBTD1, UBTD2, MEX3C, ZNF84, WDR19, TCF12, SMC6, SACM1L, WDR48,
CDC23, ZNF616, FUBP1, DDX50, GART, ZNF33B, CNOT6, ZBTB33, HAUS6, XPO1, NUP205, LTA4H, TFAM, RALGPS2, KCTD3, POLR1B, NUP160, TNKS2, TP53BP1, OXSR1, NUP58, SOCS4, NARS1, ZSCAN29, HNRNPR,
PRP4K, IREB2, PLRG1, NOL8, SUCO, AASDH, SRPK1, XRCC5, SIKE1, EXTL2, ZNF627, ICE1, ZFYVE9, S100PBP, SETDB1, ACTL6A, MAP3K7, ZNF740, NDC1, NCBP1, EML4, CD2AP, SELENOI, ZSCAN12, RBAK,
USP1, CPSF6, ZNF202, DCLRE1A, CCNT2, XRN2, WDR35, GDI2, AGPS, LDAH, PDCD11, POLR2B, AP3B1, GTF3C3, RNGTT, SEPTIN10, SDAD1, MAPK8, EXOC5, ZNF749, PHF20, ZNF45, CEP290, EIF3L, SUPT20H,
GTF2H3, LRPPRC, WDCP, FMNL2, ZNF286A, CCT8, CGGBP1, TTC17, DHX9, SS18, ETNK1, WDR11, HS2ST1, NFYA, KMT5B, MSH6, ZMYM4, MATR3, CKAP5, VHL, ZNF300, RRP1B, ZUP1, ZNF443, EXOC2,
CMTR2, RSL1D1, TOPBP1, TRIM37, TAF2, RAD54B, ZNF510, DEK, PPP4R1, NOC3L, ZNF138, ZIK1, RYK, MAK16, SAXO6, RIMKLB, SLC71A1, MIS18BP1, MTF2, ZNF334, SMC3, SNX4, MSH2, MED23, ZNF12,
ELMOD2, ZNF182, VPS54, CCDC14, RLF, TIA1, ETAA1, DCAF13, FAM76B, SPIN1, SEC23IP, ESCO1, LRP6, ZRANB3, OTUD3, NBN, PAN3, MIB1, UBE2K, C1GALT1, PIK3C3, ACIN1, DDX42, TRMT11, LRRC40,
RBBP8, ZBTB34, THUMPD1, TPR, ZKSCAN5, GPBP1, TARBP1, MIER3, RPRD1A, UTP14C, SRPK2, APAF1, WDR43, SF3A3, SCFD1, RPS24, CEP57, ZBTB24, HAUS1, TSR1, HNRNPK, PPAT, ASNSD1, MTNAP1, CHD8,
RIOK2, PWWP2A, ZNF326, RMP64, YME1L1, PGBD1, INTS14, ZNF700, ABHD17B, POLG2, PIGF, CTR9, SLC37A3, ZNF836, CHD1L, DCPH1, RNF138, BLMH, FIGNL1, CCNC, CAPRIN1, ZNF329, MIS12, GLMN, DESI2,
SLC30A6, IPO5, ARMCX5, SUV39H2, ZNF195, ATF2, EIF4B, HECTD2, XPO7, ZSCAN9, ANGEL2, PRPF40A, GEMIN5, UBXN7, TOMM20, ATL2, ZNF614, ANP32E, EIF3E, DCAF17, METTL4, RPS6KC1, KIAA0753, LPIN2, BAG4,
AP1AR, ZKSCAN4, IMPDH2, CEP162, TNKS, ZNF823, TDG, ICE2, GEN1, EIF3A, WTAP, YEATS2, IPO8, RPS18, CWC22, RBM12, SUDS3, ZNF266, DDX31, RCOR1, VMA21, YTHDC1, COA7, IFT74, OSBPL9,
ZFP82, CCT2, SKIC3, POGK, NUDCD1, RMND1, NCAPG2, DMTF1, TGFBR1, SRBD1, RCBTB1, HNRNPDL, PIK3R4, EXOSC9, HNRNPH1, ZNF317, NKAPD1, ZMYM1, NONO, ZNF214, IMPACT, ZNF664, AIRIM, ZBTB2, KDM1A
